Organism: Homo sapiens
Source: Gene Ontology annotations (part 2 of 4)
Aspect: cellular component
Evidence codes: EXP inferred from experiment; HDA high-throughput direct assay; HTP high-throughput experiment; IBA biological aspect of ancestor; IC inferred by curator; IDA direct assay; IEA electronic annotation; IGI genetic interaction; IMP mutant phenotype; IPI physical interaction; ISS sequence or structural similarity; NAS non-traceable author statement; TAS traceable author statement

Genes annotated directly, continued:
- MT-ND5: located in, HTP PMID:34800366
- ATG4B: located in, EXP PMID:29165041; IEA
- L2HGDH: is active in, IBA | located in, IDA; IDA PMID:16005139; HTP PMID:34800366; IEA
- SLC25A20: located in, IDA; HDA (part of skeletal muscle tissue) PMID:20833797; HTP PMID:34800366
- COX7A2: located in, HTP PMID:34800366
- ATP5MF: located in, IDA; IC PMID:12110673; HTP PMID:34800366; IEA
- FIBP: located in, TAS PMID:9806903
- MCL1: located in, IDA; HTP PMID:34800366; IDA PMID:7896880; IEA
- TK2: is active in, IDA PMID:9989599; IBA | located in, HTP PMID:34800366; IEA
- CYP2D7: located in, IDA PMID:18838503; IEA
- HDHD3: located in, HTP PMID:34800366
- MTRES1: is active in, IBA | located in, HDA (part of skeletal muscle tissue) PMID:20833797
- TRUB1: located in, HTP PMID:34800366
- OXNAD1 (oxidoreductase NAD binding domain containing 1): located in, HTP PMID:34800366
- ZNF703: located in, HTP PMID:34800366
- UQCRFS1P1: located in, HTP PMID:34800366
- COX6A1: located in, IDA; HTP PMID:34800366
- ACSL5: is active in, IBA | located in, IDA; EXP PMID:17681178; IDA PMID:17681178; IDA PMID:33191500; 1 more
- TDRP: located in, HTP PMID:34800366
- EOLA1: located in, HTP PMID:34800366
- ACADS: is active in, IBA | located in, IDA; IDA PMID:16729965; HTP PMID:34800366; IEA
- MT-RNR2: located in, IDA PMID:15567815; IDA PMID:20542501; IDA PMID:26990160; IEA
- BAX: located in, IDA PMID:11912183; IDA PMID:15102863; IDA PMID:15705586; IDA PMID:16199525; 5 more
- MICU1: is active in, IDA PMID:27642082; ISS | located in, IDA; TAS PMID:26975899; HTP PMID:34800366
- DHRS2 (dehydrogenase/reductase 2): located in, IDA; IDA PMID:19443906; HTP PMID:34800366
- ABCB10: located in, IDA PMID:22655043; HTP PMID:34800366; IEA
- MAP1LC3B (microtubule associated protein 1 light chain 3 beta): located in, IDA PMID:25215947; IDA PMID:25244949
- FARS2: is active in, IBA | located in, HTP PMID:34800366; ISS; IEA
- SFXN2: located in, IDA PMID:30442778; HTP PMID:34800366; IEA
- TRAP1 (TNF receptor associated protein 1): located in, IDA; IDA PMID:17579517; HTP PMID:34800366; IEA
- LYPLA1 (lysophospholipase 1): is active in, IDA PMID:29362370 | located in, HTP PMID:34800366
- COX15: located in, IDA; HTP PMID:34800366; IDA PMID:9878253
- PTCD2: is active in, IBA | located in, IDA PMID:18729827; HTP PMID:34800366; IEA
- MRPL40: located in, IDA; EXP PMID:25278503; EXP PMID:25838379; IDA PMID:28892042; 2 more
- PRELID3A: located in, HTP PMID:34800366; IEA
- RAD51: located in, IDA; IDA PMID:20413593; HTP PMID:34800366
- CS: located in, IDA; HDA (part of skeletal muscle tissue) PMID:20833797; HTP PMID:34800366
- RDH13: located in, IDA; HTP PMID:34800366
- ZFYVE1: located in, IDA PMID:25876663; IEA
- CISD3: is active in, IBA | located in, IDA PMID:17376863; HTP PMID:34800366; IEA
- METTL9: is active in, IDA PMID:33563959; IBA | located in, HTP PMID:34800366; IEA
- CYP11A1: located in, HTP PMID:34800366; ISS; IEA
- TIMM29: located in, IDA; HTP PMID:34800366
- TRMT2B: is active in, IDA PMID:31948311 | located in, HTP PMID:34800366; IEA
- FTMT: is active in, IBA | located in, IDA PMID:11323407; HTP PMID:34800366; IEA
- TP53AIP1: located in, TAS PMID:11030628; IEA
- LYRM7: located in, HTP PMID:34800366; IEA
- SDHAF4: is active in, IBA | located in, HTP PMID:34800366
- COQ4: is active in, IBA | located in, IDA; HTP PMID:34800366
- MARK2: located in, NAS (part of axon; part of dendrite) PMID:24522549
- PMAIP1: is active in, IBA | located in, IDA PMID:14500711; IDA PMID:15102863; IDA PMID:15705586; EXP PMID:17374615; 3 more
- MRM1: is active in, IBA | located in, IDA; HTP PMID:34800366
- SURF1: is active in, IBA | located in, HTP PMID:34800366
- COXFA4L2: is active in, ISS (part of dendritic cell); IBA | located in, IDA; IDA PMID:22100406; HTP PMID:34800366; IEA
- MTRF1L: is active in, IDA PMID:17803939; IBA | located in, IDA; HTP PMID:34800366; IEA
- DEPP1: is active in, IBA | located in, IDA; IDA PMID:25261981; IEA
- MLYCD: located in, IDA PMID:10417274; HTP PMID:34800366; IEA
- ATP5MG: is active in, IBA | located in, IDA; IC PMID:12110673; HTP PMID:34800366; IEA
- TRUB2: located in, IDA PMID:28082677; HTP PMID:34800366
- BCS1L: located in, IDA PMID:18628306; HTP PMID:34800366; IDA PMID:9878253; IEA
- SFXN4: located in, IDA; IDA PMID:30442778; HTP PMID:34800366; IEA
- SCCPDH: located in, HDA (part of skeletal muscle tissue) PMID:20833797; HTP PMID:34800366
- PDP2: is active in, IBA | located in, HTP PMID:34800366; ISS; IEA
- SACS: located in, IDA PMID:19208651
- MRPS7 (mitochondrial ribosomal protein S7): located in, EXP PMID:25838379; HTP PMID:34800366; IEA
- PDK4: is active in, IBA | located in, HTP PMID:34800366; TAS PMID:8798399
- FXN: is active in, IBA | located in, IDA; EXP PMID:15581888; EXP PMID:16091420; EXP PMID:16608849; 9 more
- BOK: located in, IDA PMID:15102863; EXP PMID:15868100; IDA PMID:19095301; IDA PMID:19942931; 2 more
- CYP24A1: located in, HTP PMID:34800366; ISS; IEA
- METTL17: located in, HTP PMID:34800366
- DNAJC19: located in, IDA PMID:12592411; HTP PMID:34800366
- VHL: located in, NAS PMID:12169691
- SUCLG1: is active in, IDA PMID:15877282; IBA | located in, NAS PMID:32627745; HTP PMID:34800366; TAS PMID:9128182; IEA
- PNPLA4: is active in, IBA | located in, IDA PMID:26741492; HTP PMID:34800366; IEA
- FPGS: is active in, IBA | located in, IDA PMID:25164808; HTP PMID:34800366; TAS PMID:7721888
- PLD6: located in, HTP PMID:34800366
- SEPTIN4 (septin 4): located in, NAS PMID:11146656; EXP PMID:15029247; IDA PMID:21695558; IEA
- PRDX5: is active in, IBA | located in, IDA; IDA PMID:10521424; IDA PMID:10751410; IDA PMID:18262354; 3 more
- DGUOK: is active in, IDA PMID:19221117; IBA | located in, HTP PMID:34800366; TAS PMID:8692979; ISS; IEA
- AGK: located in, IDA; HTP PMID:34800366
- USP35: located in, EXP PMID:25915564; IEA
- UQCC6 (ubiquinol-cytochrome c reductase complex assembly factor 6): is active in, IBA | located in, HTP PMID:34800366
- MRPS18C: located in, EXP PMID:25838379; HTP PMID:34800366; IEA
- UQCC2 (ubiquinol-cytochrome c reductase complex assembly factor 2): located in, IDA; IDA PMID:22363741; HTP PMID:34800366; IEA
- GPD2: is active in, IBA | located in, IDA; HTP PMID:34800366; IEA
- PLSCR3: located in, IDA; IDA PMID:12649167; IDA PMID:14573790; IDA PMID:18491232; 2 more
- ADAR: located in, HTP PMID:34800366
- CASP9 (caspase 9): is active in, IDA PMID:12782307
- ACSM5: located in, HTP PMID:34800366
- C10orf88: is active in, IBA | located in, IDA PMID:25063848; IEA
- CA5A: is active in, IBA | located in, HTP PMID:34800366; IEA | part of, IDA PMID:8356065
- LIPT1: is active in, IBA; IEA | located in, HTP PMID:34800366; ISS; IEA
- DLAT: is active in, IBA | located in, IDA; HDA (part of skeletal muscle tissue) PMID:20833797; NAS PMID:24534072; HTP PMID:34800366
- PDP1: is active in, IBA | located in, IDA; IDA PMID:19184109; HTP PMID:34800366; NAS PMID:6293549; 1 more
- G0S2: is active in, IBA | located in, IDA PMID:19706769; IEA
- CPT2: is active in, IBA | located in, IDA; HTP PMID:34800366; IEA
- HSPA1A: located in, TAS PMID:16130169
- YBEY (ybeY metalloendoribonuclease): located in, HTP PMID:34800366
- AMT: is active in, IBA | located in, IDA; IC PMID:16051266; HTP PMID:34800366; TAS PMID:8188235; 1 more
- MTARC1: located in, IDA; HTP PMID:34800366; IEA; ISS PMID:20861021
- KIAA1191: located in, HTP PMID:34800366
- COQ10B: is active in, IBA | located in, HTP PMID:34800366
- MRPS11: located in, IDA; EXP PMID:25838379; HTP PMID:34800366; IEA
- ATPAF1: is active in, IBA | located in, HTP PMID:34800366; IEA
- GLDC: is active in, IBA | located in, IDA; IDA PMID:28244183; HTP PMID:34800366; IEA
- NOCT: is active in, IBA | located in, IDA PMID:31147539; HTP PMID:34800366; IEA
- LACTB2 (lactamase beta 2): located in, HTP PMID:34800366
- ATP5F1A: located in, IDA; IC PMID:12110673; NAS PMID:1830491; HDA (part of skeletal muscle tissue) PMID:20833797; 3 more
- CHCHD10 (coiled-coil-helix-coiled-coil-helix domain containing 10): is active in, IBA | located in, IDA; IDA PMID:20888800; HTP PMID:34800366; IEA
- COA4 (cytochrome c oxidase assembly factor 4 homolog): located in, IDA PMID:23676665; HTP PMID:34800366; IEA
- MIMS1: located in, HTP PMID:34800366; ISS; IEA
- NSUN4: located in, EXP PMID:21531335; EXP PMID:22949673; EXP PMID:23022348; HTP PMID:34800366; 1 more
- ISCU: located in, IDA; IDA PMID:11060020; IDA PMID:26702583; NAS PMID:27519411; 2 more
- FLAD1: located in, HTP PMID:34800366
- MPG: located in, HTP PMID:34800366
- ACSM1 (acyl-CoA synthetase medium chain family member 1): located in, HTP PMID:34800366; ISS; IEA
- C22orf39: located in, HTP PMID:34800366
- ACSS1: is active in, IBA | located in, HTP PMID:34800366
- SIRT4: located in, IDA PMID:16079181; HTP PMID:34800366; IEA
- FUNDC2 (FUN14 domain containing 2): located in, IDA; HDA (part of skeletal muscle tissue) PMID:20833797; HTP PMID:34800366
- MRPL58: is active in, IBA | located in, IDA; IDA PMID:20186120; EXP PMID:23908630; EXP PMID:25278503; 4 more
- PPP2CA: located in, NAS PMID:11007961
- DECR1: is active in, IBA | located in, IDA; HTP PMID:34800366; NAS PMID:7818482; IEA
- SLC25A27: located in, IDA; IDA PMID:10025957; HTP PMID:34800366; IEA
- TST: is active in, IBA | located in, IDA; HTP PMID:34800366; IEA
- ATP5PD: located in, IDA; IC PMID:12110673; HDA (part of skeletal muscle tissue) PMID:20833797; HTP PMID:34800366; 1 more
- NDUFB10: located in, HTP PMID:34800366; IEA
- NFS1: is active in, IBA | located in, EXP PMID:19454487; IDA PMID:23593335; IDA PMID:26702583; NAS PMID:27519411; 4 more
- COXFA4: is active in, IBA | located in, IDA; IDA PMID:16729965; HTP PMID:34800366
- SLC25A10: located in, IDA; HTP PMID:34800366; IEA
- POLG2: located in, IDA; HTP PMID:34800366; ISS; IEA
- CRAT: located in, HDA (part of skeletal muscle tissue) PMID:20833797; IDA PMID:2351134; HTP PMID:34800366; IEA
- TRAF3: is active in, IC PMID:16858409; IDA PMID:19898473 | located in, EXP PMID:32562145; IEA
- NOA1: located in, IDA; HTP PMID:34800366; IEA
- SLC25A2: is active in, IBA | located in, IDA PMID:12948741; HTP PMID:34800366
- MRPL1: located in, HTP PMID:34800366; IEA; ISS
- NDUFB4: located in, HDA (part of skeletal muscle tissue) PMID:20833797; HTP PMID:34800366; IEA
- NDUFS7: located in, HTP PMID:34800366
- NDUFS1: located in, IDA; IDA PMID:30879903; HTP PMID:34800366; IEA
- CLPX: located in, IDA; IDA PMID:11003706; HTP PMID:34800366; IEA
- FASTKD5: located in, IDA PMID:20869947; HTP PMID:34800366; IEA
- RANBP6: located in, HTP PMID:34800366
- NDUFA7: located in, HTP PMID:34800366
- HPDL: is active in, IBA | located in, IDA; IDA PMID:32707086; IDA PMID:34471290; HTP PMID:34800366; 1 more
- PNPT1: is active in, IBA | located in, IDA; IDA PMID:16055741; NAS PMID:19509288; IDA PMID:19864255; 3 more
- COX7A1: located in, HTP PMID:34800366; TAS PMID:9344674
- ACSM2A: located in, NAS PMID:19634011; HTP PMID:34800366; ISS; IEA
- GRAMD4: is active in, IBA | located in, IDA PMID:15565177
- SLC25A37: located in, HTP PMID:34800366; ISS; IEA
- NDUFC2: located in, HTP PMID:34800366
- ARMC1: located in, IDA PMID:31644573; HTP PMID:34800366; IEA
- MRPL39: is active in, IBA | located in, IDA; EXP PMID:25278503; EXP PMID:25838379; IDA PMID:28892042; 2 more
- BLOC1S2: located in, IDA PMID:18188704
- MTFR1: is active in, IBA | located in, IDA; HTP PMID:34800366; ISS; IEA
- TMEM256: located in, HTP PMID:34800366
- MT-ND6: is active in, IBA | located in, HTP PMID:34800366
- SLC25A51: is active in, IBA | located in, IDA PMID:32906142; HTP PMID:34800366
- SAMD9L: located in, IDA PMID:35310830; IEA
- APP: located in, IDA PMID:23525105
- ATP5ME: is active in, IBA | located in, IDA; IC PMID:12110673; HTP PMID:34800366; IEA
- DNAJA3: is active in, IBA | located in, IDA; IDA PMID:20053669; IDA PMID:21231916; HTP PMID:34800366; 1 more
- UQCRB: located in, HTP PMID:34800366
- ARMCX3: is active in, IBA | located in, HTP PMID:34800366; IEA
- SPATA19: located in, HTP PMID:34800366; ISS; IEA
- ARMCX2: is active in, IBA | located in, HTP PMID:34800366; ISS; IEA
- NDUFS8: located in, HTP PMID:34800366; IDA PMID:9666055; IEA
- ELAC2: is active in, IBA | located in, IDA PMID:21593607; NAS PMID:21593607; HTP PMID:34800366; IEA
- MRPL42: located in, IDA; EXP PMID:11279123; EXP PMID:25278503; EXP PMID:25838379; 3 more
- GLOD4: located in, HTP PMID:34800366; IEA
- THNSL1: located in, HTP PMID:34800366
- STYXL1: is active in, IBA | located in, IDA PMID:21262771
- LIPT2: is active in, IBA | located in, EXP PMID:28628643; IDA PMID:28757203; HTP PMID:34800366; IEA
- MTCH1: is active in, IBA | located in, IMP PMID:12377771; HTP PMID:34800366
- ERCC6L2: located in, IMP (existence overlaps DNA damage response; existence overlaps cellular response to reactive oxygen species) PMID:24507776; IEA
- DHRS4: located in, HTP PMID:34800366; ISS
- MTRF1: is active in, IDA PMID:37141370; IBA | located in, HTP PMID:34800366; TAS PMID:9838146; IEA
- SFXN1: located in, IDA; HTP PMID:34800366; IEA
- ETFDH: located in, IDA; HTP PMID:34800366; IEA
- ECI1: is active in, IBA | located in, IDA; HDA (part of skeletal muscle tissue) PMID:20833797; HTP PMID:34800366
- CYC1: is active in, IBA | located in, HDA (part of skeletal muscle tissue) PMID:20833797; TAS PMID:2536365; HTP PMID:34800366; IEA
- MTX1: located in, HTP PMID:34800366; IEA
- IRF3: located in, IDA PMID:25609812; EXP PMID:39362857; IEA
- SLC25A47: is active in, IBA | located in, HTP PMID:34800366
- MRM2: is active in, IBA | located in, EXP PMID:24036117; EXP PMID:25009282; HTP PMID:34800366; ISS; 1 more
- PHB2: is active in, IBA | located in, IDA; IDA PMID:19906925; HDA (part of skeletal muscle tissue) PMID:20833797; IDA PMID:31522117; 2 more
- TRIAP1: is active in, IBA | located in, IDA PMID:15735003; EXP PMID:23931759; HTP PMID:34800366; IEA
- BECN1: colocalizes with, IMP PMID:23878393 | located in, EXP PMID:21364619; EXP PMID:26263979; IEA
- SETD9: located in, HTP PMID:34800366
- SMIM20: located in, HTP PMID:34800366
- TOMM34: is active in, IBA | located in, IDA; HTP PMID:34800366
- ABCB7: located in, IDA PMID:22655043; HTP PMID:34800366
- FMC1: is active in, IBA | located in, IDA PMID:28719601; HTP PMID:34800366; IEA
- HS1BP3: located in, IDA PMID:21699750
- RBFA: located in, HTP PMID:34800366; IEA
- STAR: located in, HTP PMID:34800366; IEA
- TIMM8A: located in, IDA; HDA (part of skeletal muscle tissue) PMID:20833797; HTP PMID:34800366
- MRPS35: located in, IDA; EXP PMID:25838379; HTP PMID:34800366; IEA
- TRMT11: located in, HTP PMID:34800366
- NAGS: located in, HTP PMID:34800366; IDA PMID:7126172
- PYURF: located in, HTP PMID:34800366; IDA PMID:35614220; IEA
- SLC25A21: located in, HTP PMID:34800366
- ABL1 (ABL proto-oncogene 1, non-receptor tyrosine kinase): located in, NAS PMID:24522549; IEA
- NIT2: located in, HTP PMID:34800366
- COQ8B: located in, IDA; IDA PMID:33988507; HTP PMID:34800366
- ATAD1: located in, HTP PMID:34800366
- TMEM223: is active in, IBA | located in, IDA PMID:32275929; HTP PMID:34800366
- COQ6: is active in, IBA | located in, IDA; HTP PMID:34800366
- C1orf53: located in, HTP PMID:34800366
- D2HGDH: is active in, IBA | located in, IDA; HTP PMID:34800366; IEA; ISS PMID:15070399
- CCDC127: located in, HTP PMID:34800366
- ATP23: located in, HTP PMID:34800366
- MRPS27: is active in, IBA | located in, IDA; IDA PMID:22841715; EXP PMID:25838379; HTP PMID:34800366; 1 more
- TIMM17A (translocase of inner mitochondrial membrane 17A): located in, IDA; HTP PMID:34800366
- NDUFAF7: is active in, IBA | located in, IDA PMID:20406883; IDA PMID:24089531; IDA PMID:24838397; EXP PMID:28837730; 2 more
- COX4I2: located in, HTP PMID:34800366
- MFN2: located in, IDA; IDA PMID:11181170; IDA PMID:20871098; HTP PMID:34800366; 1 more
- COX11 (cytochrome c oxidase copper chaperone COX11): located in, HTP PMID:34800366; IDA PMID:9878253
- HIGD2A: is active in, IBA | located in, IDA; HTP PMID:34800366
- TRMT5: located in, HTP PMID:34800366
- TYMS: is active in, IBA | located in, IDA PMID:21876188; IEA
- PLA2G4F: located in, EXP PMID:29158256; IEA
- PDK3 (pyruvate dehydrogenase kinase 3): is active in, IBA | located in, IDA; HTP PMID:34800366; TAS PMID:7499431
- DLST (dihydrolipoamide S-succinyltransferase): is active in, IBA | located in, IDA PMID:29211711; HTP PMID:34800366; NAS PMID:36854377
- COA6: is active in, IBA | located in, IDA; HTP PMID:34800366; IEA; ISS
- TRMT10C: is active in, IBA | located in, IDA; NAS PMID:21593607; IDA PMID:23042678; IMP PMID:27132592; 3 more
- MTHFD1L: is active in, IBA | located in, IDA; IDA PMID:12937168; HTP PMID:34800366; IEA
- AK2: is active in, IBA | located in, HTP PMID:34800366
- RPL7L1: located in, HTP PMID:34800366
- ATG9A: located in, IDA PMID:34432599
- TCAIM: is active in, IBA | located in, IDA; HTP PMID:34800366; IEA
- TIMM23: located in, IDA; HTP PMID:34800366
- NGRN: is active in, IBA | located in, IDA; HTP PMID:34800366
- NIPSNAP2: is active in, IBA | located in, IDA; HDA (part of skeletal muscle tissue) PMID:20833797; HTP PMID:34800366; ISS
- DNLZ: is active in, IDA PMID:33857516; IBA | located in, IDA; HTP PMID:34800366; IEA
- DHTKD1: located in, IDA; IDA PMID:23141294; HTP PMID:34800366; IEA
- DISC1: located in, EXP PMID:12506198; EXP PMID:15797709; IDA PMID:20880836; IEA
- CISD1: located in, IDA; IDA PMID:17376863; HDA (part of skeletal muscle tissue) PMID:20833797; HTP PMID:34800366; 2 more
- NR4A1: located in, EXP PMID:17761950; IDA PMID:18690216; IEA
- CLU: located in, IDA PMID:16113678; IDA PMID:22689054; IEA
- TMEM8B: located in, EXP PMID:17641538; IEA
- MRPL49: located in, EXP PMID:25278503; EXP PMID:25838379; IDA PMID:28892042; HTP PMID:34800366; 1 more
- COX7B: is active in, IBA | located in, HTP PMID:34800366
- HINT2: is active in, IBA | located in, IDA; IDA PMID:16762638; HTP PMID:34800366; ISS; 1 more
- MTNAP1: located in, HTP PMID:34800366
- PDK1 (pyruvate dehydrogenase kinase 1): is active in, IBA | located in, HTP PMID:34800366; TAS PMID:7499431
- PPP1CC: located in, IDA PMID:17936702; IEA
- MRPS18A (mitochondrial ribosomal protein S18A): located in, EXP PMID:25278503; EXP PMID:25838379; IDA PMID:28892042; HTP PMID:34800366; 1 more
- TDRKH: located in, HTP PMID:34800366; ISS; IEA
- SAMM50: located in, IDA; IDA PMID:15644312; HDA (part of skeletal muscle tissue) PMID:20833797; IDA PMID:25781180; 2 more
- OGDHL: is active in, IBA | located in, HTP PMID:34800366
- ATP5PF: located in, IDA; IC PMID:12110673; TAS PMID:1825642; HDA (part of skeletal muscle tissue) PMID:20833797; 2 more
- TARS2: located in, HTP PMID:34800366
- MRPL24: is active in, IBA | located in, EXP PMID:25278503; EXP PMID:25838379; IDA PMID:28892042; HTP PMID:34800366; 1 more
- GK2: is active in, IBA | located in, HTP PMID:34800366
- PCCB: is active in, IBA | located in, HTP PMID:34800366; TAS PMID:8188292
- MICU3: is active in, IEA | located in, HTP PMID:34800366
- GK: is active in, IDA PMID:15845384; IBA | located in, HTP PMID:34800366
- GATB: is active in, IBA | located in, IDA; IDA PMID:19805282; IMP PMID:30283131; HTP PMID:34800366; 2 more
- CYRIB: located in, IDA PMID:29059164; IEA
- RHOT1: located in, NAS PMID:22078885; HTP PMID:34800366
- GRPEL2: located in, IDA; HTP PMID:34800366
- PRELID3B: located in, HTP PMID:34800366
- SLC25A32: is active in, IBA | located in, IDA PMID:21956163; IDA PMID:29666258; HTP PMID:34800366; IEA
- NDUFB11: located in, IDA; IDA PMID:31206022; HTP PMID:34800366
- MISO1: located in, HTP PMID:34800366
- CCDC51: located in, IDA; HTP PMID:34800366
- MRPL16: located in, EXP PMID:25278503; EXP PMID:25838379; IDA PMID:28892042; HTP PMID:34800366; 1 more
- ETFBKMT: located in, HTP PMID:34800366
- CLPP: located in, IDA; IDA PMID:22354088; HTP PMID:34800366; IEA
- ADO: is active in, IBA | located in, HTP PMID:34800366; IEA
- CCDC90B: is active in, IBA | located in, IDA; HTP PMID:34800366
- PRKN: colocalizes with, IMP (part of dopaminergic neuron) PMID:21508222; IEA | located in, IDA PMID:18957282; IMP PMID:19029340; IDA PMID:19229105; IDA PMID:20889974; 7 more
- LYPLAL1: located in, HTP PMID:34800366
- NDUFB8: located in, IDA; HTP PMID:34800366; IEA
- NMNAT3: is active in, IBA | located in, IDA; EXP PMID:12574164; IDA PMID:16118205; HTP PMID:34800366; 1 more
- BPNT1: located in, HTP PMID:34800366
- NDUFS3: located in, IDA; HTP PMID:34800366; NAS PMID:9647766
- DBT: is active in, IBA | located in, IDA; HTP PMID:34800366
- ETFA: is active in, IBA | located in, IDA; HDA (part of skeletal muscle tissue) PMID:20833797; TAS PMID:3170610; HTP PMID:34800366
- IFI27: is active in, IDA PMID:36426955 | located in, HTP PMID:34800366
- SDHAF2: is active in, IBA | located in, IDA; IDA PMID:19628817; HTP PMID:34800366; IEA
- GCAT: is active in, IBA | located in, HTP PMID:34800366; ISS; IEA
- SIAH3: located in, IDA; IDA PMID:24270810; IEA
- CUTA: located in, IDA PMID:17924204; HTP PMID:34800366
- COA3: located in, IDA; HTP PMID:34800366
- USP15: located in, EXP PMID:24852371; IEA
- SLC25A15: is active in, IBA | located in, IDA PMID:10369256; HTP PMID:34800366
- MRPL48: located in, IDA; EXP PMID:25278503; EXP PMID:25838379; IDA PMID:28892042; 2 more
- MRPL36: located in, IDA; EXP PMID:25278503; EXP PMID:25838379; HTP PMID:34800366; 1 more
- FANCG: located in, IDA PMID:17060495
- NUBPL: is active in, IBA | located in, IDA; IDA PMID:19752196; HTP PMID:34800366; IEA
- PMPCA: located in, IDA; NAS PMID:32443488; HTP PMID:34800366; IEA
- TRIM32: located in, EXP PMID:22745133; EXP PMID:32918979; IEA
- GUF1: is active in, IBA | located in, HTP PMID:34800366
- NDUFA3: located in, HDA (part of skeletal muscle tissue) PMID:20833797; HTP PMID:34800366
- SLC9B2: located in, HTP PMID:34800366
- RXRA: located in, EXP PMID:17761950; IEA
- SLC25A26: located in, IDA; HTP PMID:34800366; IEA
- MARCHF5: located in, IDA; HTP PMID:34800366
- VDAC1: located in, HDA (part of skeletal muscle tissue) PMID:20833797; IDA PMID:30188326; IDA PMID:31206022; HTP PMID:34800366; 1 more
- ACSM2B: located in, EXP PMID:10434065; IDA PMID:12616642; NAS PMID:19634011; HTP PMID:34800366; 1 more
- ALDH18A1: is active in, IBA; IEA | located in, IDA; IDA PMID:26297558; IDA PMID:26320891; HTP PMID:34800366; 1 more
- FHIT: located in, EXP PMID:19622739; HTP PMID:34800366; IEA
- BPHL: located in, HTP PMID:34800366; IDA PMID:34800366; ISS; IEA
- MRPS10: is active in, IBA | located in, EXP PMID:25838379; HTP PMID:34800366; IEA
- SLC25A13: located in, IDA; IDA PMID:10642534; IDA PMID:11566871; HTP PMID:34800366; 1 more
- HSPA9: is active in, IBA | located in, IDA; TAS PMID:16130169; IDA PMID:26702583; HTP PMID:34800366; 3 more
- ANTKMT: is active in, IBA | located in, IDA PMID:31213526; HTP PMID:34800366
- CCS: located in, HTP PMID:34800366
- PPDPF: located in, HTP PMID:34800366
- HSPE1: is active in, IBA | located in, IDA PMID:10205158; HTP PMID:34800366; IEA
- COA1: located in, IDA; HTP PMID:34800366
- WARS2: is active in, IBA | located in, IDA; IDA PMID:10828066; HTP PMID:34800366; IEA
- MMADHC: is active in, IBA | located in, IDA PMID:23270877; HTP PMID:34800366; IEA
- MTFP1: is active in, IBA | located in, HTP PMID:34800366
- MCU: located in, IDA; HTP PMID:34800366
- MTERF2: located in, IDA PMID:19366608; HTP PMID:34800366; IEA
- PKM: located in, HDA (part of skeletal muscle tissue) PMID:20833797
- CHPF: located in, EXP PMID:22082830; IEA
- FBXO7: located in, IDA PMID:23933751; IDA (part of dopaminergic neuron) PMID:26310625; IEA
- ITCH: is active in, IC PMID:27736772
- GUK1: located in, HTP PMID:34800366; EXP PMID:39230499; IDA PMID:39230499; IEA
- PNPLA8: located in, HTP PMID:34800366; ISS; IEA
- OSGEPL1: is active in, IDA PMID:29760464; IBA | located in, IDA; HTP PMID:34800366; IEA
- MT-CYB: located in, IDA; HDA (part of skeletal muscle tissue) PMID:20833797; HTP PMID:34800366; IEA
- IMMP1L: located in, IDA; HTP PMID:34800366; IEA; ISS PMID:15814844
- MDH2: is active in, IBA | located in, IDA; IDA PMID:16740313; HDA (part of skeletal muscle tissue) PMID:20833797; HTP PMID:34800366; 1 more
- TRABD: located in, HTP PMID:34800366
- FLVCR1: is active in, IBA | located in, IDA PMID:23187127
- NDUFV1: located in, HTP PMID:34800366
- NDUFB9 (NADH:ubiquinone oxidoreductase subunit B9): located in, IDA; HTP PMID:34800366; IEA
- NT5C: located in, HTP PMID:34800366
- DCTPP1 (dCTP pyrophosphatase 1): located in, IDA PMID:24467396; IEA
- DTD1: located in, HTP PMID:34800366
- MTPAP: is active in, IBA | located in, IDA; EXP PMID:15547249; EXP PMID:15769737; HTP PMID:34800366; 1 more
- AUH: is active in, IBA | located in, HTP PMID:34800366; ISS; IEA
- TIMM8B: located in, HTP PMID:34800366
- CBR4: located in, HTP PMID:34800366
- PDPR: is active in, IBA | located in, HTP PMID:34800366; NAS PMID:6293549
- EIF2S1: is active in, IDA PMID:38340717 | located in, IEA
- AMACR: is active in, IBA | located in, EXP PMID:11060344; IDA (part of liver; part of skin fibroblast) PMID:11060344; IDA PMID:11060359; IDA (part of proximal tubule) PMID:20102405; 3 more
- MMAA: located in, IDA PMID:28943303; HTP PMID:34800366; IEA
- PRODH2: is active in, IBA; IEA | located in, IEA
- MT-ND2: located in, HTP PMID:34800366
- CASP8AP2: is active in, IBA | located in, IDA PMID:17245429; IEA
- PYCARD: located in, IDA PMID:14730312; EXP PMID:21124315; IEA
- MT-ND1: located in, HTP PMID:34800366
- UNG: is active in, IBA | located in, IDA; EXP PMID:15967827; EXP PMID:17101234; HTP PMID:34800366; 3 more
- MTX2: located in, IDA; IDA PMID:25997101; HTP PMID:34800366; IEA
- MIGA1 (mitoguardin 1): located in, IDA; HTP PMID:34800366
- TATDN3: located in, HTP PMID:34800366
- SCP2: located in, EXP PMID:17157249; ISS; IEA
- DUT: located in, HTP PMID:34800366; TAS PMID:8631816; EXP PMID:9070952; IEA
- MT-RNR1 (mitochondrially encoded 12S RNA): located in, IDA PMID:29983246; IEA
- IDH3B: is active in, IBA | located in, IDA; TAS PMID:10601238; NAS PMID:14555658; HTP PMID:34800366; 1 more
- GTPBP3: is active in, IBA | located in, IDA; EXP PMID:12370316; IDA PMID:33619562; HTP PMID:34800366; 1 more
- MSRB3: located in, IDA PMID:14699060; IEA
- HK1: located in, IDA; HDA (part of skeletal muscle tissue) PMID:20833797; HTP PMID:34800366; IEA
- TAX1BP1: is active in, IDA PMID:27736772 | located in, IEA
- MRPS15 (mitochondrial ribosomal protein S15): located in, IDA; HTP PMID:34800366
- UQCRC1: located in, IDA; HDA (part of skeletal muscle tissue) PMID:20833797; HTP PMID:34800366; IEA
- GLRX2: is active in, IBA | located in, IDA PMID:11297543; IDA PMID:11397793; HTP PMID:34800366; IEA
- TCHP: located in, IDA PMID:18931701; HTP PMID:34800366; IEA
- MRPS31: located in, IDA; HTP PMID:34800366; TAS PMID:8567980; IEA
- BAD: is active in, IBA | located in, IDA; HTP PMID:34800366
- HDHD5: is active in, IBA | located in, IDA; HTP PMID:34800366
- NR2F6: located in, HTP PMID:34800366
- GSR: is active in, IBA | located in, HTP PMID:34800366; IEA
- CMC1: is active in, IBA | located in, IDA PMID:23676665; HTP PMID:34800366; IEA
- OXR1: located in, IDA PMID:15060142; HTP PMID:34800366; IEA
- SLC25A29: is active in, IBA | located in, IDA PMID:19287344; HTP PMID:34800366; IEA
- VARS2: located in, HTP PMID:34800366; IEA
- GDAP1: located in, IDA; HTP PMID:34800366
- UBA1: located in, IDA PMID:1376922; IEA
- C15orf61: located in, HTP PMID:34800366
- NDUFA2 (NADH:ubiquinone oxidoreductase subunit A2): located in, HTP PMID:34800366; IEA
- IBA57: located in, IDA; IDA PMID:22323289; EXP PMID:23462291; HTP PMID:34800366; 1 more
- FASTKD4: located in, IDA; IDA PMID:20869947; HTP PMID:34800366; IEA
- ETFRF1: is active in, IBA | located in, IDA PMID:27499296; HTP PMID:34800366; IEA
- TIMM23B: located in, HTP PMID:34800366
- ASB9: located in, EXP PMID:20302626; IEA
- MRPL14: is active in, IBA | located in, IDA; EXP PMID:22829778; EXP PMID:25278503; EXP PMID:25838379; 3 more
- VPS13D: located in, HTP PMID:34800366
- CYP27A1: is active in, IBA | located in, HTP PMID:34800366; IEA

GO term: mitochondrion
A semiautonomous, self replicating organelle that occurs in varying numbers, shapes, and sizes in the cytoplasm of virtually all eukaryotic cells. It is notably the site of tissue respiration.
Identifier: GO:0005739
Synonyms: mitochondria
Parent terms: is a intracellular membrane-bounded organelle; part of cytoplasm
Child terms with annotated genes: mitochondrial envelope (856); mitochondrial matrix (557); mitochondrial protein-containing complex (183)
